sporotrichosis
Mus musculus, Rat Genome Database disease ontology annotations

A primary systemic mycosis that results in a systemic fungal infection, has material basis in Sporothrix schenckii in animals and humans and results in formation of red papule at the site of inoculation.

Identifier: DOID:14484
Synonyms: sporotrichoses
Parent terms: is a primary systemic mycosis; is a dermatomycosis
Evidence codes: IMP mutant phenotype; ISO sequence orthology

Genes annotated directly (2):
- Ada (adenosine deaminase): ISO PMID:22169893
- Tlr4 (toll-like receptor 4): IMP PMID:19740386
